Set: CSA-POLIIa complex
Species: Homo sapiens
Database: Harmonizome dataset CORUM Protein Complexes
Link: http://mips.helmholtz-muenchen.de/genre/proj/corum/complexdetails.html?id=728
Set type: protein complex
Association: protein-protein complex associations from curated complexes
Measurement: association by literature curation

Genes (12):
- ERCC8 (ERCC excision repair 8, CSA ubiquitin ligase complex subunit)
- RBX1 (ring-box 1)
- COPS4 (COP9 signalosome subunit 4)
- COPS8 (COP9 signalosome subunit 8)
- DDB1 (damage specific DNA binding protein 1)
- COPS6 (COP9 signalosome subunit 6)
- POLR2A (RNA polymerase II subunit A)
- GPS1 (G protein pathway suppressor 1)
- CUL4A (cullin 4A)
- COPS3 (COP9 signalosome subunit 3)
- COPS5 (COP9 signalosome subunit 5)
- COPS2 (COP9 signalosome subunit 2)
